ZBTB48 (zinc finger and BTB domain containing 48) (part 2 of 4)
Homo sapiens, TFLink, small- and large-scale evidence

Targets, continued:
CSAD, WDR62, SMARCD1, TXNL1, B4GALT3, RABGEF1, PTPN7, FTO, FIG4, SGMS1, MTMR4, NR4A2, PAXIP1, OSBPL7, METTL27, GSAP, C8orf82, ZNF321P, BAIAP2L1, DERA, FBXO28, PYROXD1, CMBL, MCPH1, SNX1,
ZNF701, ABHD18, GPR101, ZFPL1, STAT6, ALDH2, HOXA9, LRRC63, CROCC, PPARGC1B, CSMD1, RIGI, HMCES, TK1, GAPVD1, LIX1, GIT1, ABTB2, UCHL3, HTR6, COQ6, RRAS2, TMEM26, STK35, UBR4,
STAC3, SRSF3, ZNF804B, ST20, ZNF786, SLC25A35, PAFAH2, ZNF774, EN1, VSIG8, UROS, RFX5, ZNF625-ZNF20, SIX4, ENO4, PLGRKT, VCP, SLIRP, PARP3, PTDSS1, SNX12, KIF3C, MAP1LC3B, RAB15, IL11,
COQ9, NONO, PALB2, EID2B, FBXL5, ACLY, NT5M, CDCP2, WDPCP, NPRL3, EGR2, CPEB2, LIN54, EPHA10, HSPE1-MOB4, AKT2, C4orf51, PYM1, PMS2, KASH5, DIP2C, PDCD7, UBTD2, MCF2, TSR1,
MAF, SLC22A7, PCED1A, TANK, ARHGAP31, GPR68, EFNB1, GJC1, CABYR, DENND5A, SEC16B, TFDP1, PARP9, C12orf43, TMEM144, WDR20, UBTF, KLHL31, SLC60A2, PPP1CB, CHORDC1, LRRC15, PVRIG, STAMBP, DUSP3,
SLFN12, RSBN1L, LANCL2, POLR3A, ZNF813, CYP17A1, CTSA, PLAAT1, DTX2, GFM2, PYROXD2, SAP30, FBXW2, RPS18, CADPS2, PPM1B, AADAT, TYMS, BHLHE41, ABHD15, MDM4, SCAF8, ZNF613, ZNF420, DGAT1,
IQSEC3, MIPOL1, PBRM1, ACTR10, RAB11FIP5, CDK5R1, PITPNC1, TMEM106C, KLF14, PTOV1, GCA, MRPL57, PSMC1, CNOT9, DGCR6L, RPS29, ZFAND4, FOSL2, P2RX5, SUPT3H, AVPR2, SMPDL3B, NUP37, MRPL19, CFI,
MYO5B, SUMF2, MTTP, HSPA12A, CARMIL1, ZSCAN5A, TMSB15A, CFAP161, ASB2, NME5, MFAP4, DNASE2, MFAP3L, CD58, CNOT1, SEC61A1, ENKD1, CELSR2, ANKRD36, FBXO8, ZNF567, THY1, ZNF511-PRAP1, MAB21L3, KRT13,
NSD2, PLCE1, RDH10, ACOT7, HSPA2, MAP2K6, HOXB6, WDR89, EMC1, TMEM234, IFT172, OVOL3, ADPGK, RELL1, PPARA, NCK1, RBFOX3, ALDH3A2, MLEC, USP13, DES, POLR1G, LRRC43, GANC, GABRA4,
CLSTN2, GNE, MYT1L, SIX5, RHOT2, ESR2, C1orf167, C21orf58, MYT1, CPSF3, BIVM, STK24, NMRK2, SACK1H, SLC25A39, KNL1, TBX5, PNCK, SIRT4, TTC39A, PPP1R26, ZIC1, MRPS6, VEZF1, VILL,
PPP1R2C, DUSP29, FBN2, IMP4, TNFRSF10B, RARA, CERT1, TBC1D24, EGLN2, HNRNPM, MORF4L2, SNAP25, RAD17, CCDC38, SCLT1, FCGRT, TARS1, MSH2, HAP1, FAM217B, ANLN, BCL2L2, TM6SF1, TMEM14A, THAP10,
WIPF1, SHBG, ESYT3, MRPS14, CIMIP2A, SCO2, RHBDL1, GBX1, CHGB, LOC645967, CCER1, ZNF511, KCTD5, MYO5C, MRPL30, RAB5IF, HSPB8, NR2E1, ZNF319, KLHL27, CATSPERG, HNRNPA0, MACO1, GPS1, FASTKD2,
LRRC30, MIDN, THAP11, ORC1, FBXL14, MIMS2, CPSF1, GSE1, POLL, NECAP1, C10orf105, ZBTB25, PTH1R, FN1, FKBP10, SIRT6, MYL11, RPL22, USP40, ANKRD20A3P, LRRC46, EIF4A3, TLE5, DLG4, SLC25A3,
KIF26B, TGFA, GRIN2A, MARCHF8, EEF1D, QPCTL, XBP1, KAT5, SPAG9, RBPJ, KPNA4, AQP4, REST, PSMB3, SPHK2, DHCR7, ASAH1, STRN3, LDHAL6B, TRIM47, ARFIP2, CRYL1, PTCH2, SRGAP2, TOGARAM1,
SH3BP1, KLHL3, ZSCAN18, RHPN2, ZNF721, UTP15, MAD2L1, TES, UXS1, DUSP21, ATP2B4, HLA-B, ACTG2, CLIC5, CX3CL1, COL7A1, SEC14L1, STPG2, NHLRC2, RPS10-NUDT3, CIMIP1, MIER1, DIXDC1, SLC6A12, CEMIP,
TUBD1, FBLN7, ARHGEF7, SNX5, TRPM7, SBNO1, GABRA5, AIMP2, TLR5, OTC, GLOD5, SOCS2, WAPL, DDX60L, RABL3, S100P, PLK3, TOM1, SYNPO, PIK3CB, TRIM66, ARL1, PSAT1, WIF1, TTC12,
PRP4K, CNN3, BTBD10, VRK2, AMMECR1, RFX1, CLCN3, NUP54, KBTBD11, EXOC4, SIPA1, FGF21, CENPQ, RGL2, H1-4, KIAA0586, SF3B1, ZFAND5, OTUB2, PAQR4, CAPN8, CYB5B, PLXNA4, PEX11B, ZNF282,
AGK, NTRK2, HNRNPC, TLCD5, MDM2, R3HDML, C1orf50, B9D1, TLCD3A, RNF135, GDAP1L1, AKTIP, PLEKHA2, ZNF341, MME, TP53RK, NR1D2, LY6G5C, TIAM2, UBXN1, HACD3, BMI1, FAM181B, GFOD2, FCRLA,
PSMD6, CASD1, ZNF646, SCARF2, SULT1C2, DENND1C, TCERG1L, BPIFB4, RNLS, RCC1L, ANG, POSTN, SPA17, MAML2, HINT1, MAK16, UBTD1, NEMP1, SLC37A2, CROT, STK31, MTA1, MEGF6, LRRC45, MTOR,
CHD1, STK38L, GARRE1, LRRFIP2, PTPRH, WDR38, QTRT1, KAZN, CHRDL1, DLG5, DRC5, MOGAT2, CBLL1, ZCCHC9, TRAIP, VTA1, GALM, LMNA, NECTIN1, LDHB, DNMT3B, PRPH, PTGER3, TMEM248, CRTC1,
SEPTIN2, NECTIN3, AGPAT2, KPNB1, TRIM6-TRIM34, IKBIP, KDM6A, EIF4E, MOSPD3, IBA57, ARSD, NEK10, C14orf119, C17orf113, BROX, KDM1A, SEC14L3, MYO1G, MPHOSPH10, BST2, MED12, MYRIP, DNAAF3, CXCL16, RHBDL2,
WDR64, NICN1, MGLL, CA11, GTPBP10, TYW1, TRERF1, PUM3, OGFR, FBXO24, TMEM170A, ENTPD4, GRB2, DUSP11, ZP1, PRRC2B, TMC7, KLHL28, GINS3, TMEM220, TOR1B, TMEM61, ENTREP3, DNALI1, SHROOM3,
CHTF8, ZNF283, ZSCAN30, CRTAP, PPP4R1, ZNF407, APPBP2, GNL3L, NPSR1, SEMA7A, CUEDC1, TOP2A, HOMER2, ZNF587, ZNF761, CLDN16, PAFAH1B1, MRPL11, SPATS1, ZNF385A, BTN1A1, GTPBP6, ARHGAP44, CRYBG3, CHMP7,
METTL17, WWC2, TAC4, HAGH, SARAF, RHBG, EPM2AIP1, ACP3, GTF2A2, STXBP1, CLDN6, SPATA6, ZNF160, KHSRP, FGF18, BRF1, TMEM190, KIF6, KRTCAP3, NBPF3, CEP295NL, ZNF367, SMAD2, RTN4RL2, SAMD10,
LSM4, ARHGEF10, SUCLG2, PI4KA, EPHB2, NEIL1, MEF2A, AKIRIN1, UAP1, MBD1, FBXL20, SPATA20, ALAS1, FBXO2, USF3, LARP1B, REXO5, PRKG1, ARMC3, FAM185A, ST7L, TACR3, BAX, RPL7L1, MEPCE,
METTL6, LSS, COL4A6, HOXB13, BCAP31, CLDN1, TEAD1, ARHGEF25, PRKCD, CLPTM1L, CEMP1, SLC2A12, MTCH2, LATS2, PICK1, MAPK10, NDUFS8, AAAS, NR2F2, VAMP4, ARIH2, SMG6, ZNF362, RALYL, CFAP300,
MACIR, ELK3, TMEM123, PITPNM2, NDUFAF2, ZNF485, SLC12A5, CA5B, GCGR, MSL3, SHOC1, PGS1, HBS1L, ZYX, TCF3, ZNF93, NAV1, OLIG2, GPR158, IGFBP6, URB2, UBA6, GGCT, CCDC61, CIT,
TK2, PRKCE, ZNF227, MDGA1, ZFP69, NUDT19, APBA2, PLCB4, RAC1, PLLP, THEM6, RPS21, FAAP100, ING4, TRAV12-1, CD8A, SLC35H1, NPAS1, ZNF165, ZNF593, RAB8B, TRPC3, BIN3, MMP10, CIMIP6,
FAM53B, PAWR, TMEM260, CAPS2, PRRC2A, PTPRE, KRTAP10-9, TNFSF18, RSPRY1, PPARGC1A, EOMES, IL6R, HELZ, ZNF345, CTXND2, CEP162, NELL1, FZD4, NDUFC2, MEGF8, S1PR1, RHOBTB1, CNIH4, LCLAT1, CEACAM1,
PMFBP1, SPACA9, PTPRZ1, GPR19, DLX4, TCL1A, RHOG, SULT2A1, WNT3, ANO5, TTLL3, PCDH7, NACC2, KIFAP3, SKP1, DYM, CCPG1, RPL31, LRRC37B, MTIF3, KDELR2, WRAP73, CYGB, ATP2B2, CCDC28A,
MAP2K3, IL2RA, LGALS1, MRPS10, TBC1D16, ANGEL1, NLRX1, FAM171B, TRPM3, TMEM232, ACAD10, P2RY1, C5orf34, STX2, EPHA1, KAT6A, CABP1, CCDC106, TCF12, RELL2, NSG2, SERTM1, TMEM209, COMMD10, PLAA,
PLCD1, EEPD1, SDE2, CHMP2A, UBC, OR13C8, TMCO1, C5orf63, ATP2B1, MPRIP, FKBP7, ZNF410, CDK4, MALRD1, DYNLRB2, ITK, SDHAF4, ANKRD20A8P, DEPDC7, AUH, DTNB, HSPB7, FYN, MEGF9, HJURP,
SSR2, NXN, RHOQ, RNMT, DCTN2, NASP, RPS6KC1, NDST3, CLEC16A, ZNF10, SLC16A6, ARFIP1, AP4E1, SLC24A1, TMTC3, CDK5R2, MTX2, DERL2, XXYLT1, TRIM26, AGBL5, GRM4, DRAP1, CTNNBL1, GPALPP1,
MORC1, ORC5, IGFBP1, DCAF16, PCDHGA2, THAP7, CSGALNACT1, SCAMP5, KRT15, ZNF333, ESF1, KIAA1958, SALL2, FCHO2, EIF2AK1, PPP4R4, ENDOG, BUB1, THAP8, GALNT16, PRSS12, ZNF221, PRNP, TBX6, GAREM2,
KPNA3, CMTM4, FBXL22, MAP1S, GDF5, RNPEP, FBXO7, ARL14, FUCA2, CD99, LRRTM4, HSPD1, DAP3, NLGN4X, FRMPD1, CAPN2, IKZF5, GDAP1, CIRBP, ZNF484, RNF19A, PARD6A, H2BC11, MYH9, GABRG3,
ASCC2, FNBP1L, PELI2, CALHM2, INTS11, YPEL3, PLCD4, BCL2L11, SYCP2, CSPP1, PALS2, PDIA3, SLC7A3, RBMS3, DCST2, SLC61A1, ANKRD40, MVP, MCM9, SRP14, APOBEC3F, PRSS48, EPG5, ALDOC, CDHR1,
MMP25, TRIM4, CISD1, FSCN3, ESS2, DIRAS2, STON1, SOX5, CDC25A, ATP1B2, LEMD3, AAMP, NKAP, MDH2, EDIL3, PHF11, C16orf86, IPO11, LIAS, MYO18A, HAUS5, GSG1L, FAM107B, DGKG, DIDO1,
TMEM116, ATAD2B, DCTD, MAG, ARCN1, CD274, CENPN, SMARCD3, RNFT2, MRPL12, ONECUT2, TMEM219, MAK, HCFC1R1, TRMT10C, TSPAN4, GDPD2, PRR5L, TMEM265, NBEAL2, GLI1, CCT5, PABIR2, MMP19, MARCHF6,
TERB1, DPY19L3, VSX2, TECPR2, AFF1, PRKAG2, ITGAL, ERFL, DCTN5, CXADR, TC2N, RLIG1, SHOX2, PHF19, TANC1, SAMD13, MRPS26, TESC, FNBP4, WDR41, ERP29, NPFFR2, DCTN1, DOCK5, BAG5,
SOX10, PRPF31, TMEM223, NR6A1, RAB39B, PRMT2IP, SECISBP2L, AUP1, LARP7, GABBR2, TUBA3C, IDI2, MOB1A, UTP3, PPIH, SFI1, PPP1R12B, APOBEC3G, EEF1E1, MIA, SMIM19, SEMA4D, ODAD3, EEF1A2, CCDC124,
IFT52, FNIP2, EYA2, PWP1, ARPC4, CNP, F8, POR, EXOSC4, RRAS, PHKG2, ATXN2, ZNF587B, GDF11, ASIP, PASK, IRGM, MAEA, CASP7, RRM2B, MORC2, PLEKHB2, STAM, HPF1, VWA5B2,
HSPA13, CES5A, C14orf180, STIP1, ATAD2, TXNDC9, EXD3, MTRES1, POLE, TCFL5, CD59, OSTN, TRMT10B, NLE1, FOXM1, POLR3F, SLC18B1, KCP, OSBPL8, GPRC5D, DNAH1, DRAM1, CYP2R1, AHSA1, ME1,
CHRNA3, C14orf132, TAF4B, VSIG10, MOB4, TCP1, PDE4C, MKRN1, CGRRF1, SYT12, RPS3A, DST, EXPH5, KCTD2, RNASEK, FBXL17, PFN2, NYAP1, UPK3B, PPP4R2, SSX2IP, OBSL1, BBOF1, ZNF318, CKAP5,
EN2, SASS6, HAUS1, TGFB2, C6orf132, ZBED3, PINK1, HAX1, ESRRA, PCGF1, TCAF2C, SPNS1, UBAP2L, TRIB3, E2F7, ZYG11B, F2, VMP1, PPP1R3F, KLHL9, ESAM, CXCR4, TP53I13, ZNF211, RTTN,
HNRNPD, BMPR1A, PDLIM7, ACADS, TSC2, MXRA7, DEFB1, CALD1, BTD, GCN1, FBXO31, GMEB2, COMMD2, STRN4, ZNF280B, SMIM23, SLC19A2, AKAP5, COX7C, FAM174B, VEGFB, HOXA11, SKIL, PSEN2, CAMK1D,
SSH1, DNAAF1, CBL, TAGLN3, ABCC8, CETN3, SYBU, RFX2, GBF1, BLTP3B, ZHX2, CD68, RGS7BP, SEMA4B, AP5Z1, FRMD3, CNPY4, RPL38, SRPRB, DCAF15, ZMYND11, COX7A2, LRIT1, C10orf67, ANKHD1-EIF4EBP3,
DPP4, ASF1A, LRRC61, HPS4, MST1, CAMKK2, INTS6, OST4, SETX, MAP4K5, ZCRB1, MED19, RDH11, MANF, MCTP1, SYNE4, NSMAF, GNAI1, TPPP3, FUZ, AURKB, PCYOX1, EPHA5, SLC25A51, RNF167,
SMC1A, FBXL19, SAMD9, SPINDOC, COX6B1, EGFL7, TAF1, ZCCHC12, EIF3H, TMEM69, SHKBP1, AGO1, ZNF44, RND1, NR1I3, RPS6KA1, SF3B4, HSDL2, SLC2A13, ERBIN, ADRA1A, USP38, CAST, MCAT, KLF6,
SHQ1, TRGV9, PRKACB, ELL3, KDR, PLXNB1, SP110, AP1S1, RNF7, PPP1R14C, SLC35E3, ATF7IP2, GALNT3, ZNF738, RER1, DCLK1, ITGA5, NEMF, CHMP2B, PCSK4, MAGOHB, TPCN1, MATR3, TBC1D2, NPL,
ZNF599, ATP1A4, CBR3, ANKDD1B, MYL6B, TARBP2, CENPX, FZD8, CCDC85B, TMEM17, PTPMT1, SETD1B, RNF187, ZSWIM3, LPAR2, TENM2, GNG3, CHD6, MT1F, TREML2, NUP93, MAPK1IP1L, VAC14, EP300, RCC1,
P4HA2, DFFA, CEP152, BIRC2, ZNF566, ELOVL5, ORAI1, EPAS1, USF2, KCNK10, MAP1A, SDC2, MBD4, PIGZ, SLCO5A1, RBBP8, EXOSC1, LRP5, CKAP2, ACOXL, JTB, PACC1, CCDC148, HOXB7, IL23A,
MAIP1, ACVR1, HYOU1, SCYL2, PFN1, OTOP2, FAM114A2, CFAP45, FIGN, ZNF277, SETD2, CRYBG2, C2orf68, GDPGP1, VAT1, GPR108, ZPR1, ASTE1, ZNF48, KCNK2, PFKL, CSNK1G1, NEK3, ARID3B, TBC1D19,
PNRC1, MXD1, FGFBP3, CORO1B, LCE3B, DHX40, AKAP17A, PKN1, ZNF239, HDAC11, B4GALT7, HIBADH, CCNC, CDK1, IRF7, MBP, HINT2, LRFN3, ZNRF1, PARP10, HID1, SEPTIN8, ATRIP, PALD1, NKD1,
PALMD, METTL18, DZIP1, HSPB2, SLC45A1, SLC4A7, CHMP4A, TOP3B, EIF3L, FAM89A, TMEM37, PCDHB2, MYADM, EPN1, MARCHF3, ABCG1, GOLGA3, H2AC20, CDH12, R3HCC1, GAS2L1, POC1B-GALNT4, FOXK2, ATL3, ZMAT5,
MKS1, XPO1, DXO, SCML4, IFT20, MFF, INTS1, NUDT4, TDP1, MPHOSPH9, NAPRT, ARHGEF19, RIMS1, TP53I11, CES4A, SH3TC2, DAGLB, XRN1, CIB2, CACNA2D4, PRRG4, DNAJC22, EPHA7, RGS7, TSPAN31,
ZNF629, IFT80, SCGB2A1, LARS1, DDC, COMMD1, HOXA7, PPP4R3A, SLC25A14, FBXW7, ABHD8, VPS33A, STX1A, HARBI1, WSB2, CECR2, CHCHD2, NQO1, ANKRD24, GP1BB, ZNF736, MYCBPAP, TWSG1, ARPIN, PPFIA2,
ATP5PO, SLC1A2, HPCAL1, GFRA1, DNAH7, ICAM4, MUC3A, TGFB1I1, SYT2, LOXL1, PTGS2, DCTN6, OSBP, PPM1F, IFITM3, SUCLA2, MRPL3, SLC45A2, TXNRD1, C2orf76, UBE2H, MEMO1, EPB41L5, MSL1, SMPD1,
IARS1, AP2B1, INO80B-WBP1, CAMKMT, ETFBKMT, SH3RF3, TRIM68, PEF1, CDC37, EIF2B5, HPS1, STRC, STING1, MRPL58, ARHGAP23, FBXL15, TUBA4A, ATRX, RYK, CXXC5, HEATR5B, SLC4A11, WDR18, KCTD4, ANKS1B,
FBXL3, DMBX1, ATP8A2, TSLIG1, ATP5PB, PPP6R3, MYO15B, ZNF576, OAF, TGFB3, TMCO2, CCNI2, RALGAPA1, SUPT6H, PLEKHM1, FAM120A, PSTK, MRPL4, ARL4D, CDC16, PET100, ZNG1E, UMOD, ENPP4, AVPR1B,
SETDB1, ZNF519, TRBV6-8, DGLUCY, ASIC1, SSH3, ARPC1A, COCH, SAMHD1, CCDC93, AKIP1, IMPDH2, TMEM106B, LIN52, MTCP1, CFAP73, PARPBP, BCLAF3, PARVG, HTATIP2, TXNL4A, ATP11B, KCNN4, GJA3, LIPA,
SMU1, CGREF1, MIS12, ZNF768, STAM2, SNX22, PIP4K2A, PDP1, ASPM, SPACA6, DKK1, RCOR3, EPHA8, CRISP2, DAPK2, MYCL, DYNC1H1, TRAPPC2, PHKG1, ADAMTSL3, LRRK1, NLRP1, SULT6B1, NDUFV3, SEC14L5,
FAM86C1P, GSK3B, WDR25, TULP2, KIF5A, TPX2, CFAP96, ARK2N, MCUR1, PABIR1, GNAS, CMC4, C2orf92, ODAD2, SCAMP4, CCDC3, UNC13D, VSTM2L, LMAN2, CHD3, SLC11A1, SAP30BP, WNT2, TH, SMAD9,
RRAGB, CYP2U1, RAD52, SEPTIN9, OTUD7B, ANKRD13C-DT, HMGN2, BLOC1S4, UBA5, PNLDC1, DSCAML1, GPN1, TMEM192, RBM44, VPS53, PDIA6, CPAMD8, VANGL2, MRGBP, CCNG2, EP400P1, ZNF829, BMP7, RABAC1, ASB6,
DDX56, CACNA2D3, CD6, ALKBH1, MECR, CCNI, TOX, AK8, TENT5A, PEX26, LSM7, SLU7, ABCA4, PRIM2, MARS1, SCLY, ORAI2, FBXO9, EIF1, SYCN, ACAD8, DYNLT1, CLVS2, UHRF2, CPED1,
ATP2A1, SH3BGRL, RHOH, LYPD1, CCDC15, ALS2, PSMD1, NSMCE1, TRIM13, SGCA, FRMPD4, FCER1G, ARL6IP1, SCN1B, C11orf68, DNAI2, MED10, BCCIP, RAB18, HAUS3, PDIA5, NOS3, RAD23B, STRAP, CCDC60,
NDUFAF4, MTR, HOXD10, TCEA2, AZIN2, RBM28, CWF19L1, ZNF70, BTN2A2, SDAD1, DIP2A, AJUBA, SNRPE, IKZF2, EEF2K, MBNL1, PDCL, LPAR3, BCL9, RAB12, MAP3K1, SPOCK1, RILP, PDCD11, CMKLR1,
ZNF780A, CRELD1, GART, CHCHD4, SNAPC5, LAMP2, NGF, SELENOI, SRSF11, C8orf74, PRKD2, PGM2, GLA, PRXL2A, INAVA, DYNC1I1, NSMCE2, FAM13C, ITCH, NEGR1, RGS9BP, EFNA2, BOLA1, OSTF1, TMEM9B,
NFIA, TNXB, HNRNPDL, SMYD5, TMEM63B, RPS14, BACH1, INTS3, KALRN, NKX1-2, ARHGEF33, BRD3, NSUN2, NGEF, MAGI3, GRINA, ICAM1, PLXNC1, DDX23, SLX4, SCHIP1, HNRNPA1, OXCT1, PDX1, ZNF782,
CCDC25, IFITM1, SCD5, KLHL10, CEP43, MAP2K1, CSNK1A1, PHOSPHO1, TM9SF3, FBXL13, PLEK2, RBBP6, USH1G, ATP8B3, SRSF6, CCNJL, ENSA, TMUB1, EVL, TNFAIP1, APEX2, DDX20, H2AC7, DENND4C, VGLL3,
SLC40A1, FRG1, KLF13, KCNMB4, DERPC, TRBV4-2, PSME3, CCM2, RBM39, INAFM1, ADCK1, PDZRN4, MCM8, BTBD2, TMEM160, THSD4, ARF3, TMEM53, ELP6, NKX6-1, FCSK, ATP5F1A, CEP41, UBB, FOXN3,
KIF21A, RPF2, IRGQ, ID3, ANKRD39, CAPN10, CCDC85C, LZTR1, NTRK1, VSX1, HIKESHI, SERPINE2, ABAT, RPL21, SPON1, BARX2, RGS12, PPP2R2A, ZDHHC21, TMEM62, PDCD6, COQ8A, CNNM2, RAB38, LEKR1,
GDI2, PRKCB, LAG3, TPP1, NNT, ATRN, COX18, KCNC3, TPPP, PLPP2, CYP4A22, PRORP, ARHGAP20, COG6, TRAV13-2, AP4M1, AGL, LRP12, STK32A, TTC14, DPYSL5, DNAJC28, CLIC4, B4GALT6, PDCD6IP,
CKB, TMEM143, IGFLR1, PRDM6, FOXD1, SCO1, ANKRD9, TMEM210, GPATCH8, BIN2, ZBTB1, ADGRL3, CHRNB2, SLC51A, SFR1, AARD, SUMO2, CHD1L, RSL24D1, C10orf71, SMG7, DIPK2A, TMEM121, FHAD1, ST3GAL4,
FOXP1, ITM2A, MGST1, PAXBP1, TP53BP1, EEF2, FGF5, VCL, FHIP1A, CARS2, CA8, DENND3, ARHGAP40, SCUBE3, TTLL12, TNFRSF25, CYP4F12, WWC1, CDC42BPA, ZNF79, CYP27C1, ZCCHC17, TMEM64, DVL2, FBXO46,
TLCD2, BAK1, RAPGEFL1, NR2C2, ATP9B, CPXCR1, INSIG2, GATAD2B, SELENOM, COG2, MAP4, SRA1, YBEY, PARP1, ADCY7, CD151, PNMT, BIRC5, IMPACT, ZNF84, DNAI4, GTF2E2, MUC5AC, DISP2, CTRC,
NAA30, RORA, FASTK, FANCA, NELFE, CBX8, DTX1, PKP4, CST9, NIFK, IQGAP2, PHF6, ARC, TENT2, UBLCP1, UTRN, GCLM, PACS2, CDH5, TRAM1L1, CYP11A1, INSYN1, MRPL53, PDE3A, MN1,
PITX2, ZBTB7B, DNAJC9, TMEM156, TCEANC, MYG1, WDR5B, ZNF398, CALML5, BNIPL, SQLE, PIERCE2, THSD7B, SEC23B, TTC8, CYB5D2, DPM2, HMBOX1, PFKFB4, CYFIP1, ENAH, TMEM108, CLTC, CTCF, FUBP3,
REX1BD, TANGO6, ZNF713, CDX2, ZNF467, ADRM1, ELOB, NET1, SNURF, RPL36AL, NUP188, ACTL8, PLS3, UBE3A, ARHGAP12, GABRA6, PRKCQ, MDGA2, AKAP3, OGT, LMTK2, LANCL1, SAMD14, ACTN1, MALL,
DIS3, NTMT1, ADAMTS19, ING3, TOMM20, USP25, VTI1B, RAB4B, CCNB2, HOXD3, PTPRS, SAMD8, PITX3, PPP3CA, MGAM2, ODAD4, ACTB, PMEL, NPLOC4, MGARP, PSMA5, TBCD, MIEF2, ZNF430, HDGF,
TTC4, NDUFS5, ZC3H12C, ENKUR, BZW2, PDGFRA, DUSP22, SYAP1, GPR62, CHKB-CPT1B, ALKBH2, CPSF2, LRFN4, HIVEP3, PPIC, SNAPC1, RSPO2, NDUFB3, SF3B3, PLIN4, KLHL24, ENTPD5, ADAMTS7, AMZ2, SAPCD2,
BPNT1, SMPD3, TRAPPC8, TNIK, GOPC, TRMT13, DICER1, DTD1, GNB5, IL5, SQSTM1, CCN5, KDM3A, GLRA1, SMARCAL1, CGGBP1, ZNF214, DDX41, UPF3B, RP9, MARCHF11, RAD9B, SLC39A13, SUMF1, TTLL2,
C1QTNF12, SYNJ1, L3MBTL3, MEX3B, TRAF4, TRAPPC4, DHX58, ASXL1, KIF4A, MT1X, SLC25A1, OPRD1, PEMT, UBXN11, CD9, LRRC32, PKD1, SAR1B, ATRNL1, PABPC1L, OAZ2, RCBTB2, FOXB2, BSND, UBAC2,
SLC22A15, MED7, PET117, ABHD16A, MMAB, TMEM205, FKSG49, FGD2, ALDH9A1, DIS3L2, FAAH2, TTC9, NPEPPS, CHRDL2, ARL2-SNX15, IQGAP1, RINT1, MOSPD2, SIKE1, PPIG, SHANK2, RNF4, HNRNPK, ZNF174, MTF1,
GLT8D2, LRRC8E, GDF9, GABBR1, DLL1, CHAF1B, SOX2, TYSND1, COQ10A, SMIM10L2B, SHE, CRADD, RTN2, HOXD13, CENPH, ACTR3, SH3RF2, SERINC3, PPP2R3B, GSS, ADCY9, B4GAT1, RFPL3, STX18, PHIP,
HCN1, SETD1A, MAZ, NBL1, RPS27L, RUNX3, ZNRF3, BMP4, DDR2, MAP3K7, TACO1, CALU, NOS1AP, ARMCX1, GCC1, EMD, GLIPR1L2, PARD6B, SUPT7L, ZNF750, COMMD5, SDK2, SLC35C1, FKBP8, TNNI3,
H2AZ2, LRCH1, RMND5A, POFUT3, EVA1B, FOXL1, ATPSCKMT, BCO1, POLR3GL, PGBD4, NSUN3, NOL11, ACSL4, COQ8B, RRP36, NPTX1, VCPKMT, ZNF226, COA4, CHPF, PSMD13, MMP11, ANKHD1, XRRA1, ABCC5,
VAMP2, ZCWPW2, TNRC6A, ETF1, USHBP1, OTX1, ZBTB8B, ADA, RPL35, SAA1, HNRNPUL2-BSCL2, RSBN1, AVIL, C9orf72, GPR17, MPV17, RPS4X, ARNT2, KIF15, KDF1, PTPN9, GATC, FGF10, RFPL2, SIGLECL1,
ARMC2, ZSCAN16, IGLV3-32, TRIM69, AMER2, RSPO3, ITGA7, ABCD1, UBL7, AP3B1, RALGDS, TMEM278, LDB1, RFC5, ABHD4, TTL, CR1L, PCMTD1, ZNF30, TMEM222, TSSC4, CRLF3, HAL, PRKCSH, SACK1F,
DHX30, COL8A2, DCUN1D5, NID2, COPA, AOX1, PPP1R3D, CFAP206, YIPF1, RSRC2, LBX2, SCARB1, TOE1, CATSPERT, SRR, PLEKHA3, LASP1, ITGB4, SMAP1, AMER1, HS1BP3, OCRL, BAIAP2, MANSC4, TIMM17A,
SPPL2A, PRPF38A, XPO6, USP4, PCBD1, COL9A3, ARHGAP45, SURF2, ASB5, FKTN, MYOZ2, PSMA2, FBH1, KIAA0753, ABCB9, LYSMD1, DNAH17, PRR35, CCDC159, NCOA2, SH2D3C, WTIP, UBE2L5, TLX1, TEX22,
TVP23C, TNR, KIFC2, ALG14, KLC3, MPPE1, HSH2D, NUDCD3, NEU1, BBS4, CDC42BPG, CBY1, SIGLEC10, AHCYL2, INHA, CTDSP1, BLVRA, ZNF667, NTNG1, SEL1L2, STPG1, SCAPER, EPN2, IPCEF1, SHANK1,
AP5M1, MEX3C, TMEM79, TIPARP, GALNT15, EPPK1, UBE2B, DGKA, RAD54L, TBC1D30, POFUT4, DPF1, RRP7A, BASP1, NPAT, CPPED1, MAML1, NMI, YAF2, LCE1E, CDA, TRIM7, LAMTOR2, APAF1, STX1B,
ADIPOR2, AOPEP, ZNF304, FGF1, PIP4P2, NUDT1, NUBP1, TRAJ56, UGT1A4, FOXO1, IRF2BP2, ZNF281, DUT, CCT8, TAFA2, PPM1N, PGAM5, MINDY2, GSR, IMPA2, TOR1AIP2, CD74, FAM117A, RPA2, GJC2,
NAGLU, PANK3, BTRC, MAST3, USP43, TUT4, APBB2, ERLEC1, HEBP2, SETD3, PSMA1, NXF1, RHBDF2, PGP, CENPA, CLN8, ZFAND2A, EGLN1, FETUB, B4GALT1, ACAT2, L2HGDH, ASB3, SACK1E, NID1,
ST3GAL3, PTGFRN, LTB4R2, PTK2, TNFRSF21, FSAF1, SLC29A1, RMC1, RBM17, NDUFAF7, PFDN2, FOXA3, RNF2, URM1, GNGT1, NEURL4, ZNF236, CDC40, ALPK2, ZNF280D, C14orf39, CFAP70, ZSWIM8, LRRC75A, GIT2,
COMMD3-BMI1, KIF22, CIMIP2C, FAM131A, CCNT2, CLIC1, ZFAND2B, RRBP1, NUPR1, FNTB, KREMEN2, LIPT1, GEMIN8, SMIM10, ZDHHC7, PIERCE1, LEPROT, MCM7, WASL, DOC2A, ALCAM, UHMK1, KLK2, MIR1915HG, PIGT,
MRPS27, BFAR, PKIG, PCBP3, IGFL4, TNFRSF1A, GRB7, RCL1, PTPN11, NFE2L3, ANK1, CIAO2B, FBXW11, FCMR, SC5D, FAM221B, ZNF2, PLA2G12A, NXPE3, RAD51D, PPP1R2, CLDN4, TAC1, YARS2, TSG101,
HPN, R3HCC1L, AKAP12, ALMS1, CD24, ZNF423, TTYH1, LXN, IFI30, DAW1, SCRN3, MRPL49, SCD, ANP32B, ARID3A, NCR3LG1, LOXL2, C11orf86, PITPNB, WSB1, MTMR14, NPDC1, TFAP2A, MTA3, CHCHD5,
LAMP3, TUBA8, CHTOP, SRFBP1, UBIAD1, PAX5, DNAJC3, NAT1, FAM117B, MLKL, ABR, TIA1, NFAT5, CCDC127, ANKEF1, DIO1, CSPG5, FEZF2, NPNT, CASTOR3P, GORASP2, TMEM52, AIP, ZNF18, TOP3A,
LMNB2, TAF11, PPP2CA, ABCF3, PLCG1, CDC42EP2, RBP7, MEX3D, SEPTIN7, RGS19, MST1R, PREP, PEX16, COL4A5, DNM1, LIN28B, BBC3, KCND3, CSNK2B, LRCH4, CRBN, FKBP1B, ADAMTS15, ATP6V0B, SLC9A5,
HR, TRMT10A, RAB3C, OR11A1, SPOCD1, TIGD3, STK38, IREB2, DYRK2, EML6, RMI1, ELAPOR1, NOTO, RHEB, CACTIN, MMS19, DRC2, NCAPH2, KANTR, MTG1, CLASP2, TMEM181, DNAJA2, RAET1L, OSBPL2,
TCEA1, IFI35, DAXX, TM2D1, DCAF17, NPM3, TMEM254, TRIM31, EIF3M, MARCHF1, IRAK3, MCCC2, NKX2-5, CELF6, PERM1, FRMD4A, NXPH3, KAT14, GRPEL2, TMEM100, ALDH18A1, LIN7C, LCA5, ZCCHC2, TSPAN9,
ZNF609, ZNF75D, WDR26, PRKRA, ZNF703, TEAD4, SYNC, FADS1, PUS1, RREB1, SVBP, RORC, NSUN7, SAMD3, LYN, VSTM2A, ENTPD7, GSK3A, PKLR, SGPL1, ARL3, GLS, CAMK2N1, ATR, PON2,
UBE2W, TP73, SSPN, RPUSD3, MYL12B, HLF, KCNMB2, CHCHD3, VPS13C, BTBD1, NUP62, HIPK1, APMAP, TCAF1, NUP88, ZNF529, PLEKHA1, TTC31, ROGDI, ECI2, THOC1, C11orf91, GSTO1, TMEM200A, LSP1,
SLC38A7, GABPB2, CLYBL, ZC4H2, CHRNA9, GJA1, KCNQ1, CRACD, PSME1, CREBBP, NIPAL4, TSPAN12, C19orf44, CREG2, RAF1, CHID1, NAA35, RANBP6, MTCL2, NUP43, MAP3K8, SPON2, RIC8B, NUCB1, ZNF623,
CELF4, ERRFI1, NUDT17, SYNPO2, SORBS2, TOR3A, UBE2N, RASD1, SYK, TSTD2, PDE4B, C1orf185, PLOD3, NEU2, TIAL1, RELB, FAF2, RPS6KB1, MEI1, PPIL6, GGN, IMPDH1, PILRA, CDK16, HILPDA,
TCHP, TMSB15B, KAT2A, FBXO22, CPNE1, LAMB1, GRWD1, ACP1, CDC25C, HPSE2, RNF183, CTTN, ENPP3, SLC47A1, NUS1, DLC1, FAM193A, KIAA1143, PRMT2, XRCC2, CSRNP1, SAV1, IER5, DDN, TEKT1,
OTULINL, PPP6C, LHFPL1, IVNS1ABP, SINHCAF, VPS37C, MIA2, EEF1E1-BLOC1S5, WDR91, ANXA9, RALGPS1, SNTB1, ARRDC1, CD226, TMEM87B, OSBPL9, PGM3, FAU, LYPD5, HOMER3, VPS29, LPCAT3, DEXI, ABCB6, RMI2,
LUC7L, SP7, WIPI1, NFKBIB, WDTC1, QTMAN, RAPGEF5, ADAM11, METTL21A, SERINC5, HES5, PDIA4, ABI2, PLK4, ARID1B, STMN4, GSTK1, EPB41L4A, RNF6, GABRB1, AIF1, ZBTB48, STX11, CPT1A, MRPS15,
ZNF517, IGSF9B, CFAP69, CLIC6, CYCS, TRMT1, BAG4, MAOA, USP32, PSD4, ZNF605, NME2, USP8, DPH7, AKT1, GIPC1, CXorf38, MTERF4, CLIC3, ULK3, FOXQ1, KLK4, ABHD13, FAM78B, SNAPC2,
ZNF550, RCAN1, SYNGR3, CYP46A1, DERL1, CAMK2N2, HES4, TACC1, CEP57L1, SPOPL, AMIGO2, SLC28A1, ASXL2, PIH1D1, WDR3, ZNF594, VWC2L, GNB3, CHN1, LRRC3B, CPSF6, FOXP4, STX3, TBC1D17, NDRG3,
MORN2, EIF3E, MARVELD1, ST6GALNAC2, BDH2, LHX3, NOPCHAP1, ZNF625, ZNF765, LUC7L3, MED27, PIEZO1, TPR, TLE6, UBR5, ZNF85, PPP1R14B, ZNF26, SPCS1, KIF26A, DRAM2, PAF1, CEP76, TUBB4B, CORIN,
R3HDM2, CERS5, TRAV8-6, RBM4B, GSTCD, LDLRAD2, RAVER1, BRMS1, MED9, JDP2, ZNF607, RECQL5, ANKRD33, FOXO3, BARD1, TRMT2A, CENPS-CORT, WNK3, SLC7A6, HNRNPH3, THADA, PLEKHG2, CCNYL1, SIPA1L2, MPP2,
BLCAP, BZW1, RAB11A, ANKRD35, NRSN2, HCRT, TFPT, RRAGC, GOLGA8B, RMND5B, MRM1, CPEB4, PAXX, UBE2K, MANBAL, CYP2J2, C17orf100, PCF11, PODNL1, DRC12, LRRC14, ASNSD1, TRAPPC9, MED17, WBP1,
CBR4, ARMC5, CCDC184, IFI27L2, SSPOP, ARHGEF12, SH3GL2, GEMIN7, GRM2, ELF3, DNAAF9, KCTD13, TLR3, MYO3A, SGCZ, EMID1, CORO1A, ZSWIM7, BRICD5, RFXANK, TTC7A, FGFR4, INCA1, ASNS, POLE3,
RBM42, WNT5B, GSTA4, NCEH1, RASA2, LMCD1, ZNF571, SUV39H1, TIGD5, OGDH, HOXB3, TXNDC12, FRMD6, PSMG2, PROX1, SAYSD1, GPC2, TREML4, RICTOR, LNPEP, TMEM107, DNASE1L1, PTPRN, ZNF778, TNFRSF19,
ZMAT3, PRICKLE2, CENPP, RND3, AK4, CCHCR1, PJVK, ADPRS, MARCHF10, METTL22, FPGS, NCR3, NCKAP1, HS3ST6, CPT2, RPS8, KCNK4, RAG1, SLC17A7, CHURC1, CUTA, GALC, PITX1, SMIM26, PTPRK,
TRAPPC12, KLHDC1, ELL2, IQCN, TFEB, CHPF2, TDG, TOMM70, DHX16, CFAP263, LAMC3, DRC3, ERN1, PHLDB1, GABARAPL1, MIF, HECW2, MEIS3, GRAMD4, LIPH, RORB, SLC39A2, TRMT61B, KLHL23, COPG2,
ATOX1, C8orf88, NFIL3, KCNA3, APPL1, NOL7, CCDC142, KIAA1191, MUL1, LNPK, DSEL, KAT2B, CBX5, FAM43A, ZFPM2, RYBP, KIAA1328, ZKSCAN7, NEXN, CYSRT1, TIMMDC1, SLC39A9, C6orf58, PLEKHM3, SDHC,
SLC1A6, PRPS1L1, SNCAIP, C1QTNF1, L3MBTL4, ZNF638, C1orf35, SLC41A3, KIF1B, HOOK2, MARK3, USP21, GOLGA4, UBE2J2, EEF1B2, RRM2, PKNOX1, NCBP1, ZNF471, KCNH5, GABRE, ISCU, SAXO6, FIBIN, KATNAL2,
DCUN1D4, VRK1, GADL1, ZNF441, TBX18, ITGB6, MPP1, KCNJ3, CAT, LENEP, ODC1, LRRC8A, PPP1R1A, KCNQ2, NIBAN1, MED12L, GNL2, PMS1, IFFO1, RCN1, FGFR2, CLUH, NRCAM, TMEM216, ISCA1,
IRX3, TRIT1, LRRIQ1, PTK7, KRABD3, LPO, IGHD3-3, MDFIC, TBC1D5, CASP4, COPB1, ERH, IL27, COL11A2, ZDHHC20, ANGPT2, CALCOCO2, CDC42EP1, EDNRB, CHKA, RAB28, FAM199X, SDF2L1, CLN5, C5orf52,
RABGAP1, ZFYVE19, USH1C, KLC4, CPM, CNKSR1, GALNT18, ADGRB3, FAM89B, RIPPLY2, EPOR, ZSCAN20, NBEAL1, PSMD7, TSLIG3A, BCL9L, TULP3, TUBA1A, HOXA2, STAU2, H2AC25, SCG3, ZFP90, KLF2, ATP6V0D1,
PLIN2, MRPS18A, TBC1D9B, FGF9, HTRA3, SOBP, FERRY3, MYO10, ENTPD6, ATRAID, SLC9B2, GNAT1, ZNF433, DNAJC25, PVALEF, PPT2, KCNJ4, OVCH1, TTC16, NDRG2, TUBGCP5, FAM227A, NSG1, ELMOD3, GLI3,
OSCAR, HAPLN2, TSHZ3, ZNF273, TEX52, ANKRD10, FOXRED1, SCYL1, KATNIP, BARHL1, INTU, BRINP3, SLC39A3, NUDT6, GAB2, AKNAD1, OLIG1, PLEKHB1, IGLV1-51, DIPK1A, YPEL2, CEP70, YJU2, TSPAN15, ELL,
ZNF577, PPP1R17, COX7B, FXYD6, ZBTB33, LRIG2, RHOT1, GALNT17, SLC33A1, FBXO4, CCDC57, PDE10A, POP7, RHOC, PRAME, MYORG, DNAJC7, VEGFA, TIAM1, ARL5B, SHISA4, ZNF256, FTCDNL1, NIPAL3, COL25A1,
GALNT11, GATAD1, CYB561D1, DKKL1, ACSL6, SLC16A9, TIGD6, SERTAD4, ZNF326, TJP1, PPP2CB, SLC35A3, NDUFAF6, EPHA6, HS2ST1, TMPRSS6, PSCA, BCL2L14, OPHN1, LRCH3, RPRD1B, TRIO, SNTA1, EFCAB6, OGDHL,
DRC9, ZNF138, RPL26, CIRSR, WDR74, CETN2, ISG20, AP3M2, SIK3, FAM219B, PNPLA7, AVL9, SOX8, FAM91A1, PAN3, SPAG4, TMLHE, ALKBH8, NDFIP1, PIGV, TET2, TCP11L1, PAX9, ITPRID2, FAM20C,
SLC37A3, ZNF521, PPP1R21, NKTR, LRRC28, HOXC5, SATB2, MMADHC, DLK1, FOXF2, CCDC134, GAD2, TUFM, NUSAP1, ZC3H13, KCTD3, CYTH1, CCDC88B, ITPKA, COXFA4L3, SKAP2, LRP1, EME1, SEMA4A, BORCS8,
DDAH1, RPP38, DUS1L, XKR9, CWC27, LAS1L, RACK1, ITGA4, LRIG1, TSPAN10, PCM1, ILF2, KRTAP12-1, IGF2R, ACP4, ARHGEF38, ZNF770, ARSG, CTTNBP2NL, PRR27, HDAC10, PLEKHJ1, TXNRD2, RTN1, FAH,
NLRP14, TP53INP2, MCMDC2, GOLM2, MRNIP, PSKH1, PLEC, VPS35L, GPR3, ZNF33A, HOXD1, LOC441493, CASC3, PLEKHA4, HTR3B, MICALL1, DCBLD1, C1D, LIMS1, NCBP2L, WHAMM, KCNK13, FMO1, LENG8, NOL3,
HTATSF1, GDE1, ARMH4, METTL25, TBC1D25, KCNIP3, NSA2, SUGP1, NMNAT2, MFN2, PHYHD1, CCDC86, CPNE8, PTPRO, SORBS3, SNX29, KREMEN1, COQ10B, POLR3B, FDX1, ALPK1, CLEC4F, LCP1, TEX264, KCND1
